HCC44
Homo sapiens, Harmonizome dataset Achilles Cell Line Gene Essentiality Profiles

Set type: cell line
Association: gene-cell line associations by sensitivity of cell line to gene knockdown
Measurement: relative cell proliferation

Increased fitness (229):
TSPAN17, MADD, IRF4, USP6, PAPOLA, RPTOR, DLL3, ZFR, TPO, BIRC8, MAP4K3, ZNF708, KDM4A, XPR1, OR52L1, PCDHA8, NFKBIA, ZNF573, CKM, TBC1D2B, TMEM209, SCAP, CLK1, DRD2, CYP51A1,
TRIM33, EP300, HSD17B2, ISL1, ZNF793, AASDHPPT, PLPP2, SLC39A4, ZNF554, RWDD2A, WFDC10B, ARNT, HPGDS, SLC12A2, ARCN1, ZNF714, DPP9, PDE6G, TPSD1, ADH6, CCL8, EBP, PSTPIP2, ZFP91-CNTF, UBE3B,
OR2L13, MLKL, RAB17, LRP11, CNTRL, KDM5D, BMP2K, RLIM, OR2J2, ZNF672, CDA, SLC4A8, SLC12A3, CPT1B, KCNK10, UGT1A1, H3C11, DRD4, EPC1, RAPGEFL1, ZBTB25, IKBKG, IRGC, SLC26A6, MRRF,
HNRNPA3, TCN2, KISS1R, DPM1, UGT1A7, BMAL1, S1PR2, CASP5, PPP4R1, ZNF117, UIMC1, SLCO4A1, EIF4B, TAF2, PAX9, STX6, STARD8, UBE2E3, PPP1R9A, HYLS1, MAN2A2, HACL1, SLC12A1, PTGES3, CNTF,
TOM1, TFDP2, ZNF497, CWC15, EID2, AFG3L2, PRKAR2A, RGS18, PARP16, HADHB, FGD4, KRT6A, ACSL6, OR3A3, CCL19, RGS16, USP1, GLP2R, TBL1XR1, CXCL1, RHD, C1orf87, DPM2, UBE2J1, TUBB8,
CDKN1C, NRTN, BMP15, CXCL16, RYBP, CNOT4, PTGS2, PRR15L, OVOL1, KLRA1P, ZNF320, AGAP6, PFAS, ADAT3, MAPK4, KIF16B, SLC2A5, ACP6, HSD17B14, ZNF281, ADCK1, ELOB, CCL25, GTF3C4, MGAT1,
MOCS3, SNAPC2, IQGAP1, DUSP18, MTHFD2, SMS, ACRBP, SRM, CHD8, NPRL2, DSCAML1, RPS18, FIP1L1, PLA2G2E, RNF217, RABEP1, DLST, EEF2, SNAPIN, ENPP5, HTR6, CXCR3, MMP2, KCNJ2, PSIP1,
DHX30, PPP1R10, CD248, GUSBP1, PCDHA6, GDPD5, CLCN1, RAB23, E4F1, PSME1, ANAPC5, H2AC12, PSMC6, ETV6, NR5A1, MAN2A1, PPP3CA, TRAF1, HOMEZ, OR1S2, ACOT4, ANXA1, MVD, ACOT12, GRK5,
PNLIP, STX4, MRGPRF, TMED10, CALN1, PRKAR1A, TCEAL1, LOC286297, FRMPD2, KATNB1, MC3R, HLA-C, ALDH1A1, NEUROG2, ITGA6, NRG1, RNF141, PPFIA1, HIPK4, OSR1, NPR2, PABPC1, SRSF4, KRT6B, MAFK,
TPM3, IMPA2, DERA, SRPRB

Decreased fitness (184):
SMG6, CEPT1, PTER, SSTR2, IL12A, VILL, WSB2, TGFB1, NOTCH2, CADM3, CNGB1, CNOT7, ADGRL2, SHC1, ASPH, ERCC6L, PLD6, ELP1, IFT20, AKR1C3, ADCY7, FMNL1, ATP13A2, EDF1, CLK2,
NUDT7, MTRR, SRGAP2, TRIM50, UGT2B17, TAS2R1, TRIP4, EVX1, CCNI, IGF2BP1, PLSCR1, NANP, PMS2, KIF13B, ENPP6, MMP21, ZNF143, SERHL2, ATP5F1D, THBS1, POLR1C, ARPC1B, PRKCI, DMBT1, NPEPPS,
FPGS, STK32C, MCHR2, AGTR1, TRIM31, POT1, LAMA3, PDCD4, GCNT2, HDAC1, PXK, AK3, DUXA, DBH, TRIM25, BMP5, H2BC5, B3GAT2, TMOD4, PGAP1, SNTB1, CASK, KLF13, SOS2, RP1,
PPARGC1B, HECTD1, PHF23, SOCS4, E2F3, PLA2G4B, PDSS1, AP3S2, ENTPD3, TRIM68, ABHD11, PNPLA5, KIF17, CCL21, PEBP1, MNT, CTRL, IDE, AK8, ZFHX3, PI4KAP1, ZFP28, FOXM1, NONO, ORM1,
PI4KA, FLT1, DR1, GRM5, CNP, ADGRE1, DGKA, LRP12, RGR, MED13L, ZNF460, IL18, AKR1E2, ACTC1, CITED4, HPD, RDH10, NHERF2, RB1, KLF15, LOC647208, LIPH, GTSE1, BST2, GPR65,
SOX30, LILRB1, PECR, ASH2L, POMGNT1, ADIPOR1, ACSM1, KCTD8, CHRM4, XYLB, ATXN10, HNRNPH1, JMJD7-PLA2G4B, C1QA, SLC2A4, PI4KAP2, GPX3, SLC15A2, DPRX, FZD8, ANXA8L1, TICAM2, MAST4, FCGR2A, ITPK1,
CCNG1, AP4S1, TSC22D4, RASSF3, CCL7, ZNF333, PTBP1, MGMT, KIR2DS5, NLGN1, LAMA2, MBL2, NEIL2, TRPM1, JMJD1C, UBQLNL, MPL, SUB1, DGKG, TMEFF2, CUL3, MTM1, ETNK1, ABHD16B, SLC31A1,
LILRP2, ERCC6, PDF, TAS2R38, CLEC2D, PTBP3, ADAMTS16, SCAF11, MORF4L1
